# pigment metabolic process involved in pigmentation

Organism: Canis lupus familiaris
Source: Gene Ontology annotations
Aspect: biological process
Evidence codes: IBA biological aspect of ancestor; IEA electronic annotation; IMP mutant phenotype

The chemical reactions and pathways involving a pigment, any general or particular coloring matter in living organisms, resulting in the deposition or aggregation of pigment in an organism, tissue or cell.

Genes annotated directly (1):
- MFSD12 (major facilitator superfamily domain containing 12): involved in, IMP PMID:31117290; IBA; IEA

Identifier: GO:0043474
Parent terms: is a pigment metabolic process; part of pigmentation
